Organism: Homo sapiens
Source: Gene Ontology annotations
Aspect: biological process
Evidence codes: IBA biological aspect of ancestor; IDA direct assay; IEA electronic annotation; IMP mutant phenotype; ISS sequence or structural similarity; NAS non-traceable author statement; TAS traceable author statement

Genes annotated directly (33):
- STAT3 (signal transducer and activator of transcription 3): involved in, IDA PMID:27994074
- CAMK1D (calcium/calmodulin dependent protein kinase ID): involved in, IMP PMID:15840691
- IL15RA (interleukin 15 receptor subunit alpha): involved in, IMP PMID:15123770
- TUB (TUB bipartite transcription factor): involved in, IDA PMID:19837063
- APOA2 (apolipoprotein A2): involved in, IDA PMID:20495215
- CD47 (CD47 molecule): involved in, IEA; IBA
- TREM2 (triggering receptor expressed on myeloid cells 2): involved in, IMP (occurs in microglial cell) PMID:29518357; ISS (part of myelin; part of response to axon injury); ISS (part of cellular response to lipopolysaccharide; occurs in microglial cell); IEA
- TULP1 (TUB like protein 1): involved in, IDA PMID:19837063
- IL2RG (interleukin 2 receptor subunit gamma): involved in, IMP PMID:15123770
- MERTK (MER proto-oncogene, tyrosine kinase): involved in, IDA (occurs in retinal pigment epithelial cell) PMID:18395422; IEA
- MIR17 (microRNA 17): involved in, ISS (occurs in macrophage; part of cellular response to lipopolysaccharide)
- MIR20A (microRNA 20a): involved in, ISS (occurs in macrophage; part of cellular response to lipopolysaccharide)
- PTPRJ (protein tyrosine phosphatase receptor type J): involved in, ISS (occurs in bone marrow macrophage)
- FCGR2B (Fc gamma receptor IIb): involved in, TAS PMID:26683154; IBA
- MIR183 (microRNA 183): acts upstream of or within, IDA (occurs in trabecular meshwork cell; occurs in fibroblast of dermis) PMID:19940135
- RAP1A (RAP1A, member of RAS oncogene family): involved in, IEA
- RAB27A (RAB27A, member RAS oncogene family): involved in, IMP PMID:24404184
- CLEC7A (C-type lectin domain containing 7A): involved in, IDA (occurs in dendritic cell; occurs in macrophage) PMID:19358895; IEA
- SPACA3 (sperm acrosome associated 3): involved in, TAS PMID:11591365
- FPR2 (formyl peptide receptor 2): involved in, IDA (occurs in macrophage) PMID:25505240
- SOD1 (superoxide dismutase 1): involved in, IEA
- GAS6 (growth arrest specific 6): involved in, IDA (occurs in retinal pigment epithelial cell) PMID:18395422
- PRKACA (protein kinase cAMP-activated catalytic subunit alpha): involved in, IDA PMID:27994074
- APOA1 (apolipoprotein A1): involved in, IDA PMID:20495215
- BTK (Bruton tyrosine kinase): involved in, IEA
- LMAN2 (lectin, mannose binding 2): involved in, IMP (part of macrophage) PMID:22016386; IEA
- CYBA (cytochrome b-245 alpha chain): involved in, IDA PMID:22423966
- PTPRC (protein tyrosine phosphatase receptor type C): involved in, ISS (occurs in bone marrow macrophage); IEA
- AZU1 (azurocidin 1): involved in, IDA PMID:12465046
- AHSG (alpha 2-HS glycoprotein): involved in, IDA PMID:12725640
- IL2RB (interleukin 2 receptor subunit beta): involved in, IMP PMID:15123770
- IL15 (interleukin 15): involved in, IDA PMID:15123770
- C3 (complement C3): involved in, NAS PMID:6225800

Genes annotated directly: involved in, IBA (9):
FCGR1A, FCGR1BP, FCGR2A, FCGR2C, MBL2, SFTPD, SIRPA, SIRPB1, SIRPG

Genes annotated directly: involved in, ISS (5):
PLA2G5, ARAP1, SLC11A1, IFNG, ABCA7

Genes annotated directly: involved in, ISS; IEA (5):
LYAR CALR DOCK2 PYCARD GATA2

Complexes and other annotated entities (1):
- Complement C3b complex: involved in, NAS PMID:6225800

Further genes annotated to more specific terms (24):
FCN2, MYO18A, CCL2, MASP1, COLEC10, MASP2, COLEC11, CFB, F2RL1, NCKAP1L, C4A, CFP, C2, CD5L, ITGA2, CD300LF, RAB31, C4B, STAP1, FCN3, APPL2, PLCG2, FCN1, ANO6

GO term: positive regulation of phagocytosis
Any process that activates or increases the frequency, rate or extent of phagocytosis.
Identifier: GO:0050766
Synonyms: up regulation of phagocytosis; up-regulation of phagocytosis; upregulation of phagocytosis
Parent terms: is a positive regulation of endocytosis; is a regulation of phagocytosis
Regulates: positively regulates phagocytosis
Child terms with annotated genes: positive regulation of phagocytosis, engulfment (13); positive regulation of opsonization (16); positive regulation of Fc-gamma receptor signaling pathway involved in phagocytosis (1); positive regulation of apoptotic cell clearance (8)
